GO0019222 regulation of metabolic process
Rattus norvegicus, miEAA, miRWalk GO mature

microRNAs (4):
- rno-let-7d-5p
- rno-miR-124-3p
- rno-miR-134-5p
- rno-miR-376b-5p
